# receptor complex

Organism: Mus musculus
Source: miEAA, miRPathDB GO Cellular component mature

microRNAs (2):
mmu-miR-142a-5p mmu-miR-186-5p
